RNASET2-deficient cystic leukoencephalopathy
Rattus norvegicus, Rat Genome Database disease ontology annotations

A leukodystrophy that is characterized by non-progressive leukoencephalopathy, bilateral cysts in the anterior part of the temporal lobe, cerebral white matter anomalies and severe psychomotor impairment.

Identifier: DOID:0081007
Synonyms: Cystic Leukoencephalopathy; Cystic Leukoencephalopathy without Megalencephaly; infantile-onset RNASET2 deficient cystic leukoencephalopathy; LEUKOENCEPHALOPATHY, CYSTIC, WITHOUT MEGALENCEPHALY; RNASET2-RELATED CONDITION
Parent terms: is a autosomal recessive disease; is a leukodystrophy; is a Leukoencephalopathies; is a Cysts
Evidence codes: ISO sequence orthology

Genes annotated directly (1):
- Rnaset2 (ribonuclease T2): ISO from CTD; ISO from OMIM; ISO from ClinVar PMID:19525954
